Set: Male infertility due to acephalic spermatozoa ORPHA:529970
Species: Homo sapiens
Database: Enrichr library Orphanet Augmented 2021
Set type: genes associated with a disease
Resource: http://www.orphadata.org/

Genes (102):
AC114783 ACTRT2 ADAM30 ADAM6 AKAP4 AL031601 BPIFB6 C10orf120 C16orf78 CCER1 CCT8L2 CETN1 CIMIP4 CST8 CUBNP1 CYLC1 CYP11B2 DNAJB8 FAM231C FAM47B GARIN3 GOT1L1 KIF2B LELP1 NOBOX
NOS2P1 NUP210P1 OR10A7 OR10C1 OR10H3 OR10H4 OR10J1 OR10K1 OR11H1 OR11H12 OR11H2 OR13F1 OR14J1 OR1D2 OR1I1 OR1S2 OR2G3 OR2H1 OR2J1 OR2J2 OR2M7 OR2T7 OR2V2 OR2Z1 OR4D10
OR4D6 OR4K5 OR4M1 OR51G1 OR51L1 OR56A4 OR5AZ1P OR6C3 OR6K2 OR7C2 OR7D4 OR8U3 OR9Q2 PDHA2 PMFBP1 POM121L3P PPP1R26P2 PRAMEF31P PRM2 PRNT PRR20A PRR20B PRR20C PRR20D PRR20E
PRR21 PRR30 REXO1L2P SERPINA13P SLC29A4P2 SNX33P1 SPAG11A SPANXN2 SPATA31B1P SPATA31D1 SPATA31D2P SPATA31D3 SPATA31D4 SPATA31D5P SPZ1 SUN5 TAS1R2 TBC1D21 TBC1D3P3 TEKTL1 TMEM202 TNP2 TPD52L3 TRIM42 TRIM64DP
UBTFL2 ZNRF4
